# developmental and epileptic encephalopathy 27

Organism: Xenopus laevis
Source: Alliance of Genome Resources disease annotations
Evidence codes: IEA electronic annotation

A developmental and epileptic encephalopathy characterized by early onset seizures, delayed psychomotor development and intellectual disability with variable severity that has material basis in heterozygous mutation in the GRIN2B gene on chromosome 12p12.

Associated genes (1):
- grin2b.L (glutamate receptor, ionotropic, N-methyl D-aspartate 2B L homeolog): implicated via orthology, IEA based on GRIN2B (Hsa)

Identifier: DOID:0080444
Synonyms: DEE27; early infantile epileptic encephalopathy 27; EIEE27
Parent terms: is a early infantile epileptic encephalopathy; is a autosomal dominant disease; is a developmental and epileptic encephalopathy
